PFOCR Pathways 2023
Organism: Homo sapiens
Source: Enrichr
Each entry lists genes read from a pathway figure of a published paper.

PKM, PIGQ, TG, TIGAR, GAPDH-PS15, GAPDH, GPI (PMC6770430 F2)
GSDMD, AIM2, NLRP1B, NLRP3, NLRC4, NLRP1, IL18 (PMC6770479 F1)
NOL4L, PRSS1, CPNE8, BHLHE41, RXFP1, TRY10, FUT4 (PMC6770582 F6)
SMAD3, ZEB1, SMAD2, EGF, ZEB2, MMP2, TRAF6, HGF (PMC6770718 F1)
RELA, REL, FADD, TNF, TRAF2 (PMC5732234 F2)
MYD88, GABARAPL1, TRAF6, TIRAP, ULK1, UBR2 (PMC6770863 F1)
RAC3, CIB1, MMP9, VAV2, ARF6, SHD, GIT1 (PMC6770886 F2)
EFNB2, PIK3CA, VEGFC, GLA, MTOR, EPHB4 (PMC6589502 F2)
LUM, ANXA2, FGL2, MT-ND2, S100A10 (PMC6771146 F4)
FRZB, TCF7L2, KITLG, STK25, KIT, PRL, ERH, CCN3 (PMC6771146 F6)
AR, WEE2, CD4, IRF3, MET, CGAS, MTOR, EGFR (PMC6771225 F3)
TLR2, TBK1, IRF3, CGAS, TLR3 (PMC6771534 F2)
PDGFRB, PIK3CA, AKT1, PDGFB, PTEN, IGF1R (PMC6771568 F2)
ARC, SRC, SMAD4, CDH1, STAR, VHL, GRB2, EGFR (PMC2278091 F1)
LEF1, GSK3B, GSK3A, APC, LRP6, LRP5, MTOR (PMC6772062 F1)
NSF, RAB12, RAB43, RAB10, RAB35, RAB24, RAB18, RAB29 (PMC6774422 F2)
SMAD3, RHOA, SMAD2, SMAD4, CDC42 (PMC3727840 F2)
IL4, CD4, STAT6, TGFBR1, FOXP3 (PMC6775198 F1)
CDK6, ORC1, CDK4, CDK2, CDK1, CDC6 (PMC6775706 F1)
BMP4, IRS1, CDK6, CDK4, CDK2, MTOR, EGFR (PMC6775706 F2)
GSK3B, APC, WIF1, LRP6, LRP5 (PMC6776190 F7)
RAB23, GSK3B, SMO, GAS1, ZIC2 (PMC6776190 F10)
AR, C5, C5AR1, C5AR2, TCN1, CP (PMC6776600 F1)
APP, CRHR1, CRH, AVP, GC (PMC6776918 F1)
IL6, SOCS2, ARG1, IL23A, CSF2, STAT3, STAT6 (PMC3119709 F1)
BRD4, CDK6, CDK4, FOXO4, MDM2 (PMC7909764 F3)
LATS2, LATS1, MOB2, TAFAZZIN, MST1, SAV1 (PMC6779857 F1)
AGK, ASL, CP, CIT, PRODH2 (PMC6779911 F6)
GAL, TG, PC, MAG, PCX, FAS (PMC6780086 F6)
TLR2, TLR1, MYD88, SRC, TLR9, TLR6, CD46 (PMC6780103 F4)
XIAP, REL, RIPK2, TRAF2, TAB2 (PMC6780840 F3)
NRP1, NRP2, PIGF, VEGFC, VEGFB (PMC6781639 F2)
BMP4, SHH, TUBB2B, SERP2, WNT8A, GLI2 (PMC4539557 F9)
CSF1R, CD86, MARCO, ARG1, CD80 (PMC5893801 F1)
LAMP2, S1PR2, S1PR1, S1PR4, S1PR3, S1PR5 (PMC5372786 F1)
BCR, CD40, CD4, CD28, C3 (PMC2846071 F1)
TH, CDK6, PRB1, CDK4, E2F1, CDK2 (PMC6787451 F6)
CDKN1A, MYC, ARID1A, MTOR, EZH2 (PMC6787681 F4)
ACLY, SCD, CAT, FAS, HMGCR, LPA (PMC6789187 F2)
GSK3B, CASP9, CASP7, BAD, CASP3 (PMC6789287 F7)
